# mitochondrial crista junction

Organism: Drosophila melanogaster
Source: Gene Ontology annotations
Aspect: cellular component
Evidence codes: IBA biological aspect of ancestor; ISS sequence or structural similarity; NAS non-traceable author statement

A tubular structure of relatively uniform size that connects a mitochondrial crista to the mitochondrial inner boundary membrane.

Genes annotated directly (7):
- CG41128 (uncharacterized protein): located in, NAS PMID:38253420
- Mic26-27 (MICOS subunit 26/27): located in, NAS PMID:38253420
- QIL1 (QIL1): is active in, IBA | located in, NAS PMID:38253420
- Mitofilin (mitofilin): located in, NAS PMID:38253420
- Chchd3 (Coiled-coil-helix-coiled-coil-helix domain containing 3): located in, NAS PMID:38253420
- CG13564 (uncharacterized protein): is active in, ISS | located in, NAS PMID:38253420
- CG12479 (uncharacterized protein): located in, NAS PMID:38253420; ISS

Genes annotated directly: is active in, IBA (4):
- CG14929 (uncharacterized protein)
- CG15296 (uncharacterized protein)
- CG43327 (uncharacterized protein)
- CG43328 (uncharacterized protein)

Complexes and other annotated entities (3):
- MICOS mitochondrial contact site and cristae organizing system complex, MIC10A variant: located in, NAS PMID:38253420
- MICOS mitochondrial contact site and cristae organizing system complex, MIC10C variant: located in, NAS PMID:38253420
- MICOS mitochondrial contact site and cristae organizing system complex, MIC10B variant: located in, NAS PMID:38253420

Identifier: GO:0044284
Synonyms: crista junction; cristae junction
Parent terms: is a organelle membrane contact site; part of mitochondrial inner membrane
